Organism: Mus musculus
Source: miEAA, miRWalk GO mature

microRNAs (32):
- mmu-miR-9-5p
- mmu-miR-204-5p
- mmu-miR-149-5p
- mmu-miR-425-5p
- mmu-miR-136-5p
- mmu-miR-190a-5p
- mmu-miR-181a-5p
- mmu-miR-15a-5p
- mmu-miR-17-5p
- mmu-miR-324-3p
- mmu-miR-7b-5p
- mmu-miR-124-3p
- mmu-miR-1a-3p
- mmu-miR-541-5p
- mmu-miR-758-3p
- mmu-let-7b-5p
- mmu-miR-29b-3p
- mmu-miR-29a-3p
- mmu-miR-24-3p
- mmu-miR-301b-3p
- mmu-miR-223-3p
- mmu-miR-212-3p
- mmu-miR-26a-5p
- mmu-miR-467b-5p
- mmu-miR-19b-3p
- mmu-miR-29c-3p
- mmu-miR-320-3p
- mmu-miR-132-3p
- mmu-miR-34b-5p
- mmu-mir-132
- mmu-miR-362-5p
- mmu-miR-340-5p

microRNA set: GO0031012 extracellular matrix
